MP:0002830 gallstones
Mus musculus, Enrichr library MGI Mammalian Phenotype 2017

Set type: genes associated with a phenotype

Genes (9):
- Cckar (cholecystokinin A receptor)
- Muc1 (mucin 1, transmembrane)
- Pon3 (paraoxonase 3)
- Abcb4 (ATP-binding cassette, sub-family B member 4)
- Pctp (phosphatidylcholine transfer protein)
- Spta1 (spectrin alpha, erythrocytic 1)
- Vti1b (vesicle transport through interaction with t-SNAREs 1B)
- Ldlr (low density lipoprotein receptor)
- Pzp2 (PZP alpha-2-macroglobulin like 2)
